# SMC1A (structural maintenance of chromosomes 1A) (part 6 of 7)

Organism: Homo sapiens
Source: GTRD 20.06
Method: at least one ChIP-seq meta-cluster of the factor in the promoter, -1000 to +100 bp from the transcription start site

Bound genes, continued:
PDLIM3, PDLIM4, PDLIM5, PDLIM7, PDP1, PDPK2P, PDPN, PDPR2P, PDRG1, PDS5A, PDS5B, PDSS1, PDSS2, PDXDC1, PDXDC2P, PDXDC2P-NPIPB14P, PDXK, PDXP, PDXP-DT, PDYN-AS1, PDZD2, PDZD7, PDZD8, PDZD9, PDZK1IP1,
PEA15, PEAK1, PEAK3, PEBP4, PECAM1, PECR, PEDS1, PEDS1-UBE2V1, PEF1, PEG10, PEG13, PELATON, PELI1, PELI2, PELO, PELO-AS1, PELP1, PELP1-DT, PEMT, PEPD, PER1, PER2, PERP, PES1, PET117,
PEX1, PEX10, PEX11A, PEX11B, PEX11G, PEX12, PEX13, PEX16, PEX19, PEX2, PEX26, PEX3, PEX39, PEX5, PEX5L, PEX6, PFAS, PFDN1, PFDN2, PFDN4, PFDN5, PFKFB2, PFKFB3, PFKFB3-AS1, PFKFB4,
PFKL, PFKM, PFKP, PFN1, PFN2, PFN4, PGA3, PGAM1, PGAM5, PGAP1, PGAP2, PGAP3, PGAP4, PGAP6, PGBD1, PGBD2, PGBD4, PGBD5, PGCKA1, PGD, PGF, PGGHG, PGGT1B, PGK1, PGLS,
PGLS-DT, PGLYRP2, PGM2, PGM3, PGM5P2, PGM5P3-AS1, PGP, PGPEP1, PGR, PGRMC2, PGS1, PHACTR1, PHACTR2, PHAX, PHB1, PHB2, PHC1, PHC2, PHC3, PHETA2, PHF1, PHF10, PHF11, PHF12, PHF13,
PHF14, PHF19, PHF2, PHF20, PHF20L1, PHF21A, PHF21B, PHF23, PHF24, PHF3, PHF5A, PHF7, PHF8, PHIP, PHKA1, PHKA2, PHKB, PHKG1, PHKG2, PHLDA1, PHLDA1-AS1, PHLDB1, PHLDB2, PHLDB3, PHLPP1,
PHOSPHO1, PHOSPHO2, PHOX2A, PHPT1, PHRF1, PHTF1, PHTF2, PHYH, PI16, PI3, PI4K2A, PI4KA, PI4KB, PIAS1, PIAS2, PIAS3, PIAS4, PIBF1, PICALM, PICART1, PICK1, PIDD1, PIERCE1, PIERCE2, PIEZO1,
PIEZO2, PIF1, PIGB, PIGBOS1, PIGC, PIGF, PIGG, PIGH, PIGK, PIGL, PIGM, PIGN, PIGO, PIGO-AS1, PIGP, PIGQ, PIGT, PIGV, PIGW, PIGX, PIGZ, PIH1D1, PIH1D2, PIK3AP1, PIK3C2B,
PIK3CA, PIK3CA-DT, PIK3CB, PIK3CD, PIK3CD-AS1, PIK3CD-AS2, PIK3CG, PIK3IP1, PIK3R1, PIK3R2, PIK3R3, PIK3R5, PIK3R5-DT, PIKFYVE, PILRA, PIM1, PIM3, PIMREG, PIN1, PIN1-DT, PIN4, PINK1, PINX1, PIP4K2A, PIP4K2B,
PIP4P1, PIP4P2, PIP5K1A, PIP5K1B, PIP5K1C, PIP5KL1, PIPOX, PIR, PIRAT1, PISD, PITHD1, PITPNA, PITPNA-AS1, PITPNB, PITPNC1, PITPNM1, PITPNM2, PITPNM3, PITRM1, PITRM1-AS1, PITX1, PITX1-AS1, PITX2, PITX3, PIWIL4,
PIWIL4-AS1, PJA2, PJVK, PKD1, PKD1-AS1, PKD1L1, PKD1L2, PKD1P6, PKD2, PKD2L2, PKDCC, PKHD1, PKIA, PKIB, PKIG, PKM, PKMYT1, PKN1, PKN2, PKN2-AS1, PKN3, PKNOX1, PKNOX2, PKNOX2-DT, PKP2,
PKP3, PKP4, PKP4-AS1, PLA2G12A, PLA2G15, PLA2G4A, PLA2G4B, PLA2G4C, PLA2G4D, PLA2G4E, PLA2G4E-AS1, PLA2G6, PLA2G7, PLAA, PLAAT3, PLAAT5, PLAC1, PLAC8, PLAC9, PLAC9P1, PLAG1, PLAGL1, PLAGL2, PLAT, PLAU,
PLAUR, PLB1, PLBD1, PLBD2, PLCB2, PLCB3, PLCB4, PLCD1, PLCD3, PLCD4, PLCE1, PLCE1-AS2, PLCG1, PLCH1, PLCL1, PLCL2, PLCXD2, PLD1, PLD2, PLD3, PLD5, PLD6, PLEC, PLEK, PLEKHA2,
PLEKHA5, PLEKHA6, PLEKHA7, PLEKHA8, PLEKHA8P1, PLEKHB1, PLEKHB2, PLEKHF1, PLEKHF2, PLEKHG1, PLEKHG2, PLEKHG3, PLEKHG4, PLEKHG5, PLEKHG6, PLEKHH1, PLEKHH3, PLEKHJ1, PLEKHM1, PLEKHM2, PLEKHM3, PLEKHO1, PLEKHO2, PLGRKT, PLIN2,
PLK1, PLK2, PLK3, PLK4, PLLP, PLOD1, PLOD2, PLOD3, PLP1, PLP2, PLPBP, PLPP2, PLPP3, PLPP4, PLPP5, PLPP6, PLPPR2, PLPPR5, PLRG1, PLS1, PLSCR1, PLSCR2, PLSCR3, PLSCR4, PLTP,
PLXDC1, PLXDC2, PLXNA2, PLXNA4, PLXNB1, PLXNB2, PLXNB3, PLXNC1, PLXND1, PMAIP1, PMEPA1, PMF1, PMF1-BGLAP, PMFBP1, PMP22, PMPCA, PMPCB, PMS1, PMS2, PMS2CL, PMS2P3, PMS2P4, PNCK, PNISR, PNKD,
PNKP, PNLIPRP1, PNMA1, PNMA2, PNMA8C, PNN-AS1, PNO1, PNOC, PNP, PNPLA1, PNPLA2, PNPLA6, PNPLA7, PNPLA8, PNPO, PNRC1, PNRC1-DT, PNRC2, POC1A, PODNL1, PODXL, POFUT1, POFUT2, POFUT3, POFUT4,
POGK, POGLUT1, POGLUT2, POGLUT3, POGZ, POLA1, POLA2, POLD1, POLD2, POLD3, POLD4, POLDIP2, POLDIP3, POLE, POLE2, POLE3, POLE4, POLE4P1, POLG, POLG-DT, POLG2, POLH, POLI, POLK, POLL,
POLM, POLN, POLQ, POLR1A, POLR1C, POLR1E, POLR1F, POLR1H, POLR1HASP, POLR2B, POLR2C, POLR2D, POLR2E, POLR2F, POLR2F-AS1, POLR2G, POLR2H, POLR2I, POLR2J, POLR2J2, POLR2J2-UPK3BL1, POLR2J3-UPK3BL2, POLR2J4, POLR2K, POLR2L,
POLR2M, POLR3A, POLR3B, POLR3C, POLR3D, POLR3E, POLR3F, POLR3GL, POLR3H, POLRMT, POM121, POM121C, POM121L2, POMGNT1, POMGNT2, POMK, POMP, POMT1, POMT2, POMZP3, PON2, PON3, POP4, POP5, POP7,
POPDC1, POPDC1-AS1, POPDC2, POPDC3, POR, POT1, POU2AF1, POU2AF3, POU2F1, POU2F2, POU2F3, POU3F1, POU4F1, POU5F1P4, POU6F1, POU6F2, PPA1, PPA2, PPAN, PPAN-P2RY11, PPARA, PPARD, PPARG, PPARGC1A, PPARGC1B,
PPBPP1, PPCDC, PPCS, PPDPF, PPEF1, PPFIA1, PPFIA3, PPFIA4, PPFIBP2, PPHLN1, PPIA, PPIAP63, PPIAP68, PPIB, PPIC, PPID, PPIF, PPIG, PPIH, PPIL2, PPIL3, PPIL4, PPIL6, PPIP5K2, PPL,
PPM1A, PPM1B, PPM1D, PPM1E, PPM1F, PPM1G, PPM1H, PPM1J, PPM1K, PPM1K-DT, PPM1L, PPM1M, PPM1N, PPME1, PPOX, PPP1CA, PPP1CB, PPP1CC, PPP1R11, PPP1R12A, PPP1R12A-AS1, PPP1R12B, PPP1R12C, PPP1R13B, PPP1R13B-DT,
PPP1R14A, PPP1R14B, PPP1R14B-AS1, PPP1R15A, PPP1R16A, PPP1R18, PPP1R1C, PPP1R21, PPP1R26, PPP1R35, PPP1R35-AS1, PPP1R36, PPP1R37, PPP1R3B, PPP1R3C, PPP1R3D, PPP1R3E, PPP1R42, PPP1R7, PPP1R8, PPP1R9A, PPP1R9B, PPP2CA, PPP2CB, PPP2R1A,
PPP2R2A, PPP2R2C, PPP2R2D, PPP2R3A, PPP2R3B, PPP2R3C, PPP2R5A, PPP2R5B, PPP2R5C, PPP2R5E, PPP3CA, PPP3CA-DT, PPP3CB-AS1, PPP3CC, PPP3R1, PPP4C, PPP4R1, PPP4R2, PPP4R3A, PPP4R4, PPP5C, PPP5D1P, PPP6C, PPP6R1, PPP6R2,
PPP6R3, PPRC1, PPT1, PPT2, PPTC7, PRAC1, PRAC2, PRAG1, PRAME, PRAME-AS, PRANCR, PRC1, PRCC, PRCD, PRCP, PRDM1, PRDM10, PRDM10-DT, PRDM15, PRDM16, PRDM2, PRDM4, PRDM6, PRDM6-AS1, PRDM8,
PRDM9, PRDX1, PRDX2, PRDX3, PRDX4, PRDX5, PRDX6, PREB, PRECSIT, PRELID1, PRELID2, PRELID3A, PRELID3B, PRELID3BP5, PRELP, PREP, PREPL, PREX1, PREX2, PRICKLE1, PRICKLE2, PRICKLE3, PRIM1, PRIM2, PRIMA1,
PRIMPOL, PRKAA1, PRKAB1, PRKAB1-AS1, PRKAB2, PRKACA, PRKACB, PRKAG1, PRKAG2, PRKAG2-AS2, PRKAR1A, PRKAR1B, PRKAR1B-AS1, PRKAR2A, PRKAR2A-AS1, PRKAR2B, PRKCA, PRKCB, PRKCD, PRKCE, PRKCG, PRKCH, PRKCH-AS1, PRKCQ, PRKCQ-AS1,
PRKCSH, PRKCZ, PRKCZ-DT, PRKD1, PRKD3, PRKD3-DT, PRKDC, PRKG1-AS1, PRKG2, PRKG2-AS1, PRKN, PRKRA, PRKRIP1, PRLR, PRMT1, PRMT2, PRMT2IP, PRMT3, PRMT5, PRMT6, PRMT7, PRMT8, PRMT9, PRNP, PRNT,
PRO1804, PROC, PROCA1, PROCR, PRODHLP, PROKR1, PROM1, PROM2, PRORP, PRORSD1P, PROS1, PROSER1, PROSER2, PROSER3, PROX1, PROX1-AS1, PRP4K, PRPF18, PRPF19, PRPF3, PRPF31, PRPF38A, PRPF38B, PRPF4, PRPF40A,
PRPF40B, PRPF6, PRPH, PRPS2, PRPSAP1, PRPSAP2, PRR11, PRR13, PRR14, PRR14L, PRR15, PRR16, PRR3, PRR5, PRR5L, PRR7, PRRC1, PRRC2B, PRRC2C, PRRG2, PRRG4, PRRT1, PRRT1B, PRRT2, PRRT3,
PRRT3-AS1, PRRT4, PRSS1, PRSS12, PRSS16, PRSS2, PRSS21, PRSS22, PRSS23, PRSS27, PRSS3, PRSS30P, PRSS35, PRSS36, PRSS3P1, PRSS48, PRSS51, PRSS56, PRSS8, PRTFDC1, PRTG, PRTN3, PRUNE1, PRUNE2, PRXL2A,
PRXL2B, PRXL2C, PSAP, PSCA, PSD, PSD3, PSD3-AS1, PSD4, PSEN1, PSEN2, PSENEN, PSG11, PSG4, PSG6, PSG7, PSG8, PSKH2, PSMA1, PSMA2, PSMA2P3, PSMA3, PSMA5, PSMA6, PSMA7, PSMB10,
PSMB3, PSMB4, PSMB6, PSMB7, PSMB8, PSMB8-AS1, PSMB9, PSMC1, PSMC2, PSMC2P1, PSMC3, PSMC3IP, PSMC4, PSMC5, PSMC6, PSMD1, PSMD11, PSMD12, PSMD13, PSMD14, PSMD14-DT, PSMD2, PSMD3, PSMD4, PSMD5,
PSMD6, PSMD7, PSMD7-DT, PSMD8, PSMD9, PSME1, PSME2, PSME2P3, PSME3, PSME3IP1, PSME4, PSMF1, PSMG1, PSMG2, PSMG3, PSMG3-AS1, PSMG4, PSORS1C1, PSPC1, PSPH, PSRC1, PSTK, PSTPIP1, PSTPIP2, PTAFR,
PTAR1, PTBP1, PTBP2, PTBP3, PTCD1, PTCD2, PTCD2P1, PTCH1, PTCHD1, PTCHD4, PTDSS1, PTDSS2, PTEN, PTGER1, PTGER2, PTGER4, PTGES, PTGES2, PTGES3, PTGES3L, PTGES3L-AARSD1, PTGFR, PTGFRN, PTGIR, PTGR1,
PTGR2, PTGR3, PTGS1, PTGS2, PTH1R, PTHLH, PTK2, PTK2B, PTK6, PTK7, PTMA, PTMS, PTOV1, PTOV1-AS1, PTP4A1, PTP4A1P3, PTP4A2, PTPA, PTPDC1, PTPMT1, PTPN1, PTPN11, PTPN12, PTPN13, PTPN14,
PTPN18, PTPN2, PTPN20, PTPN21, PTPN22, PTPN23, PTPN23-DT, PTPN3, PTPN4, PTPN6, PTPN7, PTPN9, PTPRA, PTPRB, PTPRC, PTPRD, PTPRD-AS1, PTPRD-DT, PTPRE, PTPRF, PTPRG, PTPRG-AS1, PTPRH, PTPRJ, PTPRK,
PTPRM, PTPRN, PTPRO, PTPRU, PTRH1, PTRH2, PTRHD1, PTTG1, PTTG1IP, PTX3, PUDP, PUF60, PUM1, PUM2, PUM3, PURA, PURB, PURG, PURPL, PUS1, PUS10, PUS7L, PUSL1, PVR, PVRIG,
PVT1, PWP1, PWWP2A, PWWP2B, PWWP3A, PXDC1, PXDNL, PXK, PXMP2, PXN, PXN-AS1, PXT1, PXYLP1, PYCARD, PYCARD-AS1, PYCR1, PYCR2, PYCR3, PYGB, PYGO2, PYM1, PYROXD1, PYROXD2, PYURF, PZP,
QARS1, QDPR, QKI, QPCT, QPCTL, QRFP, QRFPR, QRICH1, QRSL1, QRSL1P2, QSER1, QSOX1, QTGAL, QTMAN, QTRT2, R3HCC1, R3HCC1L, R3HDM1, R3HDM2, R3HDM2-DT, R3HDM4, RAB10, RAB11A, RAB11B, RAB11B-AS1,
RAB11FIP1, RAB11FIP2, RAB11FIP3, RAB11FIP4, RAB11FIP5, RAB12, RAB13, RAB14, RAB15, RAB17-DT, RAB18, RAB19, RAB1A, RAB20, RAB23, RAB24, RAB25, RAB26, RAB27A, RAB27B, RAB29, RAB2A, RAB2B, RAB30, RAB30-DT,
RAB31, RAB32, RAB33B, RAB33B-AS1, RAB34, RAB35, RAB35-AS1, RAB37, RAB39A, RAB39B, RAB3A, RAB3C, RAB3D, RAB3GAP1, RAB3GAP2, RAB3IL1, RAB3IP, RAB3IP-DT, RAB40B, RAB40C, RAB4A, RAB4A-AS1, RAB4B, RAB5A, RAB5B,
RAB5C, RAB5IF, RAB6A, RAB7A, RAB7B, RAB8A, RAB8B, RAB9A, RABAC1, RABEP1, RABEP2, RABEPK, RABGAP1, RABGAP1L, RABGAP1L-DT, RABGEF1, RABGGTA, RABGGTB, RABIF, RABL3, RABL6, RAC1, RAC3, RACGAP1, RACK1,
RAD1, RAD18, RAD21, RAD21-AS1, RAD23A, RAD23B, RAD50, RAD51, RAD51-AS1, RAD51AP1, RAD51B, RAD51C, RAD51D, RAD52, RAD54B, RAD54L, RAD9A, RAD9B, RADIL, RAE1, RAET1E, RAF1, RAG1, RAI1, RAI14,
RAI2, RALA, RALB, RALBP1, RALGAPA1, RALGAPB, RALGDS, RALGPS1, RALGPS2, RALY, RALYL, RAMAC, RAMACL, RAMP1, RAN, RANBP1, RANBP10, RANBP17, RANBP2, RANBP3, RANBP3-DT, RANBP6, RANBP9, RANGAP1, RANGRF,
RAP1B, RAP1GAP, RAP1GAP2, RAP1GDS1, RAP2A, RAP2B, RAP2C, RAP2C-AS1, RAPGEF1, RAPGEF2, RAPGEF3, RAPGEF5, RAPGEF6, RAPGEFL1, RAPH1, RARA, RARG, RARRES1, RARS1, RARS2, RASA1, RASA3, RASAL1, RASAL2, RASAL2-AS1,
RASAL3, RASD1, RASGEF1B, RASGEF1C, RASGRF1, RASGRF2, RASGRP1, RASGRP2, RASGRP3, RASGRP4, RASIP1, RASL11A, RASL11B, RASSF1, RASSF1-AS1, RASSF2, RASSF4, RASSF5, RASSF6, RASSF8, RASSF8-AS1, RAVER1, RAVER2, RAX, RB1,
RB1-DT, RB1CC1, RBAK, RBAK-RBAKDN, RBBP4, RBBP5, RBBP6, RBBP8, RBBP8NL, RBBP9, RBCK1, RBFA, RBFOX1, RBFOX2, RBFOX3, RBIS, RBKS, RBL1, RBL2, RBM10, RBM11, RBM11P1, RBM12, RBM12B, RBM12B-DT,
RBM14, RBM14-RBM4, RBM15, RBM15-AS1, RBM15B, RBM17, RBM18, RBM19, RBM20, RBM22, RBM24, RBM25, RBM26, RBM28, RBM3, RBM33, RBM33-DT, RBM34, RBM38, RBM39, RBM4, RBM42, RBM43, RBM45, RBM47,
RBM48, RBM4B, RBM5, RBM6, RBM8A, RBMS1, RBMS3, RBMS3-AS2, RBMS3-AS3, RBMX, RBMX2, RBMY2MP, RBP4, RBPJ, RBPJL, RBPMS, RBPMS-AS1, RBSN, RBX1, RC3H1, RC3H1-DT, RC3H2, RCAN1, RCAN2, RCAN2-DT,
RCAN3, RCBTB2, RCC1, RCC2, RCC2-AS1, RCCD1, RCHY1, RCL1, RCN1, RCN2, RCN3, RCOR1, RCOR2, RCOR3, RCVRN, RD3, RDH10, RDH10-AS1, RDH11, RDH13, RDH5, RDM1, RDM1P5, RDUR, RDX,
RECQL, RECQL5, REELD1, REEP1, REEP2, REEP3, REEP4, REEP5, REG4, REL, REL-DT, RELA, RELB, RELCH, RELL1, RELN, RELT, REPIN1, REPS1, REPS2, RERE, RERG, RERG-AS1, RERGL, RESF1,
REST, RETREG1, RETREG2, RETREG3, RETSAT, REV1, REV3L, REX1BD, REXO1, REXO2, REXO4, REXO5, RF02164, RFC1, RFC2, RFC3, RFC4, RFC5, RFESD, RFFL, RFK, RFKP3, RFPL2, RFT1, RFTN1,
RFTN2, RFWD3, RFX1, RFX2, RFX2-AS1, RFX3, RFX5, RFX5-AS1, RFX7, RFX8, RFXANK, RFXAP, RGCC, RGL1, RGL2, RGL3, RGMA, RGMB, RGMB-AS1, RGP1, RGPD8, RGS1, RGS10, RGS12, RGS14,
RGS16, RGS17, RGS18, RGS2, RGS20, RGS22, RGS3, RGS4, RGS5, RGS6, RGS7, RGS9, RGS9BP, RHBDD1, RHBDD2, RHBDD3, RHBDF1, RHBDF2, RHCE, RHEB, RHEBL1, RHEX, RHNO1, RHOA, RHOB,
RHOBTB2, RHOBTB2-AS1, RHOBTB3, RHOC, RHOF, RHOG, RHOH, RHOJ, RHOQ, RHOT1, RHOT2, RHOU, RHOXF1-AS1, RHOXF1P1, RHOXF1P2, RHPN1, RHPN1-AS1, RIBC1, RIC1, RIC8A, RIC8B, RICTOR, RIF1, RIGI, RIIAD1,
RILP, RILPL1, RILPL2, RIMKLA, RIMKLB, RIMOC1, RIMS1, RIMS3, RIN1, RIN2, RIN3, RING1, RINL, RINT1, RIOK1, RIOK2, RIOX1, RIOX2, RIPK1, RIPK2, RIPOR1, RIPOR2, RLIG1, RMC1, RMDN1,
RMDN2, RMDN3, RMI1, RMI2, RMND1, RMND5A, RMP24, RMP64, RMRP, RN7SK, RN7SKP11, RN7SKP114, RN7SKP12, RN7SKP134, RN7SKP152, RN7SKP168, RN7SKP175, RN7SKP190, RN7SKP192, RN7SKP241, RN7SKP260, RN7SKP272, RN7SKP276, RN7SKP277, RN7SKP92,
RN7SL1, RN7SL113P, RN7SL121P, RN7SL153P, RN7SL160P, RN7SL181P, RN7SL2, RN7SL209P, RN7SL237P, RN7SL254P, RN7SL299P, RN7SL3, RN7SL30P, RN7SL346P, RN7SL36P, RN7SL382P, RN7SL38P, RN7SL402P, RN7SL429P, RN7SL444P, RN7SL45P, RN7SL473P, RN7SL521P, RN7SL525P, RN7SL536P,
RN7SL564P, RN7SL600P, RN7SL635P, RN7SL653P, RN7SL672P, RN7SL679P, RN7SL688P, RN7SL68P, RN7SL698P, RN7SL69P, RN7SL700P, RN7SL704P, RN7SL719P, RN7SL736P, RN7SL738P, RN7SL756P, RN7SL771P, RN7SL774P, RN7SL784P, RN7SL815P, RN7SL823P, RN7SL824P, RN7SL82P, RN7SL862P, RN7SL89P,
RNA5SP119, RNA5SP130, RNA5SP146, RNA5SP152, RNA5SP155, RNA5SP158, RNA5SP199, RNA5SP202, RNA5SP21, RNA5SP215, RNA5SP219, RNA5SP237, RNA5SP240, RNA5SP242, RNA5SP243, RNA5SP244, RNA5SP273, RNA5SP280, RNA5SP283, RNA5SP295, RNA5SP323, RNA5SP333, RNA5SP334, RNA5SP335, RNA5SP336,
RNA5SP352, RNA5SP382, RNA5SP390, RNA5SP40, RNA5SP403, RNA5SP41, RNA5SP42, RNA5SP428, RNA5SP442, RNA5SP448, RNA5SP452, RNA5SP456, RNA5SP490, RNA5SP492, RNA5SP505, RNA5SP506, RNA5SP528, RNA5SP531, RNA5SP60, RNA5SP74, RNA5SP85, RNA5SP95, RNASE11, RNASE4, RNASE6,
RNASE7, RNASE8, RNASEH1, RNASEH1-DT, RNASEH2A, RNASEH2B, RNASEH2C, RNASEK, RNASEK-C17orf49, RNASEL, RND1, RND2, RND3, RNF103, RNF103-CHMP3, RNF11, RNF111, RNF113A, RNF114, RNF115, RNF121, RNF123, RNF128, RNF13, RNF130,
RNF135, RNF138, RNF139, RNF139-DT, RNF14, RNF141, RNF144A, RNF144B, RNF145, RNF146, RNF149, RNF150, RNF152, RNF157, RNF157-AS1, RNF166, RNF167, RNF168, RNF169, RNF170, RNF175, RNF181, RNF182, RNF185, RNF186,
RNF187, RNF19A, RNF19B, RNF2, RNF207, RNF212, RNF212B, RNF213, RNF213-AS1, RNF214, RNF215, RNF216, RNF216-IT1, RNF216P1, RNF217, RNF217-AS1, RNF220, RNF222, RNF224, RNF227, RNF24, RNF31, RNF32, RNF32-DT, RNF34,
RNF38, RNF39, RNF40, RNF43, RNF44, RNF6, RNF7, RNFT1, RNFT1-DT, RNFT2, RNGTT, RNH1, RNLS, RNMT, RNPC3-DT, RNPEP, RNPEPL1, RNPS1, RNU1-1, RNU1-19P, RNU1-38P, RNU1-8P, RNU11, RNU12, RNU2-17P,
RNU2-2, RNU2-37P, RNU2-51P, RNU4-1, RNU4-13P, RNU4-15P, RNU4-18P, RNU4-2, RNU4-20P, RNU4-24P, RNU4-41P, RNU4-63P, RNU4-67P, RNU4-71P, RNU4-76P, RNU4ATAC, RNU4ATAC18P, RNU5A-1, RNU5A-8P, RNU5B-1, RNU5D-1, RNU5E-1, RNU5E-4P, RNU5E-6P, RNU5F-7P,
RNU6-1, RNU6-1005P, RNU6-103P, RNU6-1055P, RNU6-1064P, RNU6-1072P, RNU6-107P, RNU6-1105P, RNU6-1110P, RNU6-1160P, RNU6-1167P, RNU6-1177P, RNU6-117P, RNU6-1189P, RNU6-1209P, RNU6-1231P, RNU6-1236P, RNU6-1262P, RNU6-1299P, RNU6-1300P, RNU6-1309P, RNU6-1327P, RNU6-1337P, RNU6-1340P, RNU6-163P,
RNU6-189P, RNU6-2, RNU6-20P, RNU6-230P, RNU6-246P, RNU6-260P, RNU6-288P, RNU6-316P, RNU6-374P, RNU6-380P, RNU6-409P, RNU6-411P, RNU6-430P, RNU6-433P, RNU6-444P, RNU6-535P, RNU6-548P, RNU6-550P, RNU6-559P, RNU6-563P, RNU6-564P, RNU6-592P, RNU6-601P, RNU6-653P, RNU6-678P,
RNU6-694P, RNU6-709P, RNU6-743P, RNU6-771P, RNU6-797P, RNU6-8, RNU6-800P, RNU6-821P, RNU6-826P, RNU6-883P, RNU6-9, RNU6-918P, RNU6-919P, RNU6-921P, RNU6-928P, RNU6-92P, RNU6-933P, RNU6-946P, RNU6-951P, RNU6-952P, RNU6-992P, RNU6-993P, RNU6ATAC, RNU6ATAC19P, RNU6ATAC32P,
RNU6ATAC9P, RNU7-1, RNU7-140P, RNU7-194P, RNU7-27P, RNU7-90P, RNU7-95P, RNVU1-1, RNVU1-14, RNVU1-15, RNVU1-19, RNVU1-2, RNVU1-21, RNVU1-26, RNVU1-27, RNVU1-28, RNVU1-2A, RNVU1-3, RNVU1-32, RNVU1-4, RNVU1-6, RNVU1-7, RNY1P11, RNY3, RNY4,
RNY4P14, RNY4P24, RNY4P9, RO60, ROBO1, ROBO2, ROBO3, ROBO4, ROCK1, ROCK1P1, ROCK2, ROM1, ROMO1, ROPN1L, ROR1, ROR2, RORA, RORA-AS1, RP1, RP1L1, RP2, RP9, RP9P, RPA1, RPA2,
RPA3, RPAIN, RPAP2, RPAP3, RPEL1, RPF1, RPF2, RPGR, RPGRIP1, RPH3AL, RPH3AL-AS1, RPIA, RPL10, RPL10A, RPL10AP4, RPL10L, RPL10P7, RPL10P8, RPL11, RPL12, RPL13, RPL13A, RPL13AP19, RPL13AP21, RPL13AP22,
RPL13AP3, RPL13P5, RPL14, RPL15, RPL15P3, RPL17P1, RPL17P2, RPL18, RPL18A, RPL18P10, RPL19, RPL21, RPL21P117, RPL21P18, RPL21P25, RPL21P42, RPL22, RPL22L1, RPL23, RPL23AP21, RPL23AP48, RPL23AP5, RPL23AP51, RPL23AP66, RPL23AP75,
RPL23AP79, RPL26, RPL26L1, RPL26L1-AS1, RPL26P13, RPL26P8, RPL27, RPL27A, RPL27P9, RPL28, RPL29, RPL3, RPL30, RPL30P9, RPL31, RPL31P13, RPL31P29, RPL31P63, RPL32, RPL32P22, RPL32P23, RPL32P27, RPL32P3, RPL34, RPL34-DT,
RPL35A, RPL36, RPL36A, RPL36A-HNRNPH2, RPL36AL, RPL36AP35, RPL37, RPL37A, RPL37A-DT, RPL37AP9, RPL38, RPL39L, RPL39P28, RPL4, RPL41, RPL5, RPL5P11, RPL5P28, RPL6, RPL7, RPL7A, RPL7AP11, RPL7AP60, RPL7P30, RPL7P50,
RPL8, RPL8P5, RPL9, RPL9P14, RPL9P17, RPL9P20, RPL9P3, RPLP0, RPLP0P12, RPLP0P2, RPLP1, RPLP2, RPN1, RPN2, RPP14, RPP25L, RPP30, RPP38, RPP38-DT, RPP40, RPPH1, RPRD1A, RPRD1B, RPRD2, RPRM,
RPS10, RPS10-NUDT3, RPS12, RPS13, RPS14, RPS15, RPS16, RPS16P6, RPS17, RPS17P7, RPS18, RPS19, RPS19BP1, RPS19P1, RPS2, RPS20, RPS20P23, RPS20P28, RPS20P29, RPS20P33, RPS23, RPS23P5, RPS26, RPS27, RPS27A,
RPS27L, RPS28, RPS29, RPS29P26, RPS2P15, RPS2P46, RPS3, RPS3A, RPS3AP18, RPS3AP7, RPS3P3, RPS3P4, RPS4X, RPS4XP16, RPS4XP18, RPS5, RPS5P5, RPS6, RPS6KA1, RPS6KA2, RPS6KA2-IT1, RPS6KA3, RPS6KA4, RPS6KA5, RPS6KA6,
RPS6KB1, RPS6KB2, RPS6KC1, RPS6P17, RPS7, RPS8, RPS9, RPSA, RPSAP31, RPSAP71, RPTOR, RPUSD2, RPUSD3, RRAD, RRAGA, RRAGB, RRAGC, RRAGC-DT, RRAGD, RRAS, RRAS2, RRBP1, RREB1, RRM1, RRM2,
RRM2B, RRN3, RRN3P1, RRP1, RRP12, RRP15, RRP1B, RRP7A, RRP7BP, RRP8, RRP9, RRS1, RRS1-DT, RS1, RSAD1, RSAD2, RSBN1, RSBN1L, RSF1, RSL1D1, RSL24D1, RSPH3, RSPH4A, RSPO2, RSPO3,
RSPRY1, RSRC1, RSRC2, RSRP1, RSU1, RTBDN-AS1, RTCA, RTEL1, RTEL1-TNFRSF6B, RTF1, RTF2, RTKN, RTKN2, RTL10, RTL5, RTL8A, RTL8C, RTL9, RTN1, RTN2, RTN3, RTN4, RTN4IP1, RTN4R, RTN4RL1,
RTN4RL2, RTP1, RTP3, RTRAF, RTTN, RUBCN, RUBCNL, RUFY1, RUFY2, RUFY3, RUFY4, RUMY1, RUMY2, RUNDC1, RUNDC3A, RUNDC3B, RUNX1T1, RUNX2, RUNX3, RUSC1, RUSC1-AS1, RUSC2, RUSF1, RUSF1-DT, RUVBL1,
RUVBL1-AS1, RUVBL2, RWDD1, RWDD2B, RWDD3, RWDD3-DT, RWDD4, RXFP3, RXRA, RXYLT1, RYK, RYR2, RYR3, S100A1, S100A10, S100A11, S100A12, S100A13, S100A14, S100A16, S100A2, S100A3, S100A4, S100A5, S100A6,
S100A8, S100A9, S100PBP, S100Z, S1PR1, S1PR2, S1PR4, SAA1, SAA2, SAA2-SAA4, SAAL1, SAC3D1, SACK1A, SACK1B, SACK1D, SACK1F, SACK1G, SACM1L, SACS, SAE1, SAFB, SAFB2, SAGE1, SAILR, SALL1,
SALL2, SALL3, SAMD10, SAMD11, SAMD13, SAMD14, SAMD15, SAMD3, SAMD4A, SAMD4B, SAMD5, SAMD8, SAMHD1, SAMM50, SAMSN1, SANBR, SAP130, SAP18P1, SAP30, SAP30-DT, SAP30BP, SAR1A, SAR1B, SARAF, SARNP,
SARS1, SARS2, SART1, SART3, SASH1, SASH3, SASS6, SAT1, SAT1-DT, SATB1, SATB2, SATL1, SAV1, SAXO3, SAXO4, SAXO5, SAXO6, SAYSD1, SBDS, SBF1, SBF2, SBF2-AS1, SBK2, SBNO1, SBNO2,
SBSN, SC5D, SCAANT1, SCAF1, SCAF11, SCAF8, SCAI, SCAMP1, SCAMP1-AS1, SCAMP2, SCAMP3, SCAMP4, SCAMP5, SCAND1, SCAND3, SCAP, SCARA3, SCARA5, SCARB1, SCARB2, SCARF1, SCARNA16, SCARNA2, SCARNA20, SCART1,
SCAT1, SCAT8, SCD, SCD5, SCEL, SCG2, SCG3, SCG5, SCGB1C1, SCGB1C2, SCGB2A1, SCGB2A2, SCGN, SCIMP, SCIN, SCIRT, SCLT1, SCLY, SCMH1, SCMH1-DT, SCML1, SCML4, SCN1A, SCN1B, SCN2A,
SCN3A, SCN3B, SCN4B, SCN5A, SCN8A, SCN9A, SCNN1A, SCNN1B, SCNN1G, SCO1, SCO2, SCOC, SCP2, SCPEP1, SCRIB, SCRN1, SCRN2, SCRN3, SCTR-AS1, SCUBE1, SCUBE3, SCX, SCYL1, SCYL2, SDAD1,
SDAD1P1, SDC1, SDC2, SDC3, SDCBP, SDCBP2, SDCBP2-AS1, SDCCAG8, SDE2, SDF2L1, SDF4, SDHA, SDHAF1, SDHAF3, SDHAF4, SDHAP1, SDHAP2, SDHAP3, SDHAP4, SDHB, SDHC, SDHD, SDK1, SDK1-AS1, SDK2,
SDR39U1, SDR42E1, SDR9C7, SDSL, SEC11A, SEC11C, SEC13, SEC14L1, SEC14L5, SEC16A, SEC1P, SEC22B, SEC22C, SEC23A, SEC23A-AS1, SEC23B, SEC23IP, SEC24A, SEC24B, SEC24B-AS1, SEC24C, SEC31A, SEC31B, SEC61A1, SEC61A2,
SEC61B, SEC61G, SEC61G-DT, SEC62, SEC63, SECISBP2, SECISBP2L, SEH1L, SEL1L3, SELENOH, SELENOI, SELENOK, SELENOM, SELENOO, SELENOOLP, SELENOP, SELENOS, SELENOT, SELENOW, SELL, SELPLG, SEM1, SEMA3A, SEMA3B, SEMA3C,
SEMA3D, SEMA3E, SEMA3F, SEMA3G, SEMA4A, SEMA4B, SEMA4C, SEMA4D, SEMA4G, SEMA5A, SEMA5B, SEMA6A, SEMA6B, SEMA6C, SEMA6D, SEMA7A, SENCR, SENP1, SENP2, SENP3, SENP6, SENP8, SEPHS1, SEPSECS, SEPTIN1,
SEPTIN10, SEPTIN11, SEPTIN2, SEPTIN4, SEPTIN5, SEPTIN6, SEPTIN7P13, SEPTIN7P2, SEPTIN7P3, SEPTIN7P9, SEPTIN8, SEPTIN9, SEPTIN9-DT, SERBP1, SERF2, SERGEF, SERHL, SERHL2, SERINC3, SERINC4, SERINC5, SERP1, SERPINA1, SERPINA10, SERPINA2,
SERPINA5, SERPINA7, SERPINB1, SERPINB2, SERPINB5, SERPINB6, SERPINB8, SERPINB9, SERPINE1, SERPINE2, SERPING1, SERPINH1, SERPINI1, SERTAD2, SERTAD3, SERTAD3-AS1, SERTAD4, SERTM1, SESN1, SESN2, SESN3, SESTD1, SET, SETBP1, SETD1A,
SETD2, SETD3, SETD4, SETD5, SETD6, SETDB1, SETDB2, SETX, SEZ6, SEZ6L, SEZ6L2, SF1, SF3A1, SF3A2, SF3A3, SF3B1, SF3B2, SF3B3, SF3B4, SF3B5, SF3B6, SFI1, SFMBT1, SFMBT2, SFN,
SFPQP1, SFR1, SFRP2, SFRP4, SFSWAP, SFT2D1, SFT2D2, SFT2D3, SFTA2, SFTPD, SFXN2, SFXN4, SFXN5, SGCB, SGCE, SGCZ, SGF29, SGK1, SGK2, SGK3, SGMS1, SGMS2, SGO1, SGO1P1, SGO2,
SGPL1, SGPP1, SGPP2, SGSH, SGSM2, SGSM3, SGTA, SH2B1, SH2B2, SH2B3, SH2D1B, SH2D3A, SH2D4A, SH2D5, SH2D6, SH2D7, SH3BGR, SH3BGRL, SH3BGRL2, SH3BGRL3, SH3BP1, SH3BP2, SH3BP4, SH3BP5, SH3BP5L,
SH3GL1, SH3GL3, SH3GLB1, SH3GLB2, SH3KBP1, SH3PXD2A, SH3PXD2A-AS1, SH3PXD2B, SH3RF1, SH3RF2, SH3RF3, SH3TC1, SH3TC2, SH3TC2-DT, SH3YL1, SHANK1, SHANK2, SHARPIN, SHB, SHBG, SHC1, SHC4, SHCBP1, SHF, SHFL,
SHISA4, SHISA5, SHKBP1, SHLD1, SHLD2, SHLD3, SHMT1, SHOC1, SHOC2, SHOX2, SHPK, SHPRH, SHQ1, SHROOM1, SHROOM2, SHROOM3, SHROOM4, SIAE, SIAH1, SIAH2, SIDT1, SIDT2, SIGIRR, SIGLEC10, SIGLEC15,
SIGLEC17P, SIGLEC6, SIGLECL1, SIGMAR1, SIK2, SIK3, SIKE1, SIL1, SIN3A, SIN3B, SINHCAF, SIPA1, SIPA1L1, SIPA1L1-AS1, SIPA1L3, SIRAL2, SIRPA, SIRPB1, SIRPB2, SIRT1, SIRT2, SIRT4, SIRT5, SIRT6, SIRT7,
SIVA1, SIX1, SIX5, SKA2, SKA3, SKAP1, SKAP2, SKI, SKIC2, SKIC3, SKIC8, SKIDA1, SKIL, SKOR1, SKOR1-AS1, SKP1, SKP2, SLA, SLAIN2, SLAMF1, SLAMF6, SLAMF7, SLAMF8, SLC10A3, SLC10A7,
SLC11A1, SLC11A2, SLC12A1, SLC12A2, SLC12A2-DT, SLC12A4, SLC12A5, SLC12A5-AS1, SLC12A6, SLC12A8, SLC12A9, SLC12A9-AS1, SLC13A2, SLC13A5, SLC14A1, SLC14A2, SLC15A2, SLC15A3, SLC15A4, SLC16A1, SLC16A10, SLC16A12, SLC16A13, SLC16A14, SLC16A2,
SLC16A3, SLC16A5, SLC16A6, SLC16A7, SLC16A9, SLC17A3, SLC17A5, SLC17A6, SLC18A1, SLC18B1, SLC19A1, SLC19A2, SLC1A3, SLC1A4, SLC1A5, SLC1A6, SLC20A1, SLC20A2, SLC22A11, SLC22A14, SLC22A16, SLC22A23, SLC22A31, SLC22A4, SLC22A5,
SLC23A1, SLC23A2, SLC24A1, SLC24A3, SLC24A4, SLC25A1, SLC25A10, SLC25A11, SLC25A12, SLC25A13, SLC25A14, SLC25A15, SLC25A16, SLC25A19, SLC25A20, SLC25A21, SLC25A22, SLC25A23, SLC25A24, SLC25A25, SLC25A26, SLC25A28, SLC25A29, SLC25A32, SLC25A36,
SLC25A37, SLC25A38, SLC25A39, SLC25A4, SLC25A40, SLC25A42, SLC25A44, SLC25A45, SLC25A46, SLC25A48, SLC25A5, SLC25A5-AS1, SLC25A51, SLC25A53, SLC25A6, SLC26A11, SLC26A2, SLC26A4, SLC26A6, SLC26A8, SLC27A1, SLC27A2, SLC27A3, SLC27A5, SLC28A3-AS1,
SLC29A1, SLC29A3, SLC2A1, SLC2A1-DT, SLC2A11, SLC2A13, SLC2A14, SLC2A2, SLC2A3, SLC2A4, SLC2A4RG, SLC2A5, SLC2A8, SLC30A1, SLC30A4, SLC30A5, SLC30A6, SLC30A6-DT, SLC31A1, SLC31A2, SLC33A1, SLC33A2, SLC34A2, SLC35A3, SLC35A4,
SLC35A5, SLC35B1, SLC35B2, SLC35B3, SLC35B4, SLC35D1, SLC35D2, SLC35D3, SLC35D4, SLC35E1, SLC35E2B, SLC35E3, SLC35E4, SLC35F1, SLC35F2, SLC35F3, SLC35F5, SLC35F6, SLC35G1, SLC35G2, SLC35H1, SLC36A1, SLC36A3, SLC37A1, SLC37A2,
SLC37A3, SLC37A4, SLC38A10, SLC38A12, SLC38A2, SLC38A2-AS1, SLC38A3, SLC38A4, SLC38A4-AS1, SLC38A5, SLC38A6, SLC38A7, SLC39A1, SLC39A10, SLC39A11, SLC39A13, SLC39A13-AS1, SLC39A14, SLC39A3, SLC39A4, SLC39A6, SLC39A8, SLC39A9, SLC3A2, SLC40A1,
SLC41A1, SLC41A2, SLC41A3, SLC41A3-AS1, SLC43A1, SLC43A2, SLC43A3, SLC44A1, SLC44A2, SLC44A3, SLC44A3-AS1, SLC44A4, SLC45A4, SLC45A4-AS1, SLC46A1, SLC46A3, SLC47A2, SLC48A1, SLC49A4, SLC4A10, SLC4A11, SLC4A1AP, SLC4A2, SLC4A3, SLC4A4,
SLC4A5, SLC4A7, SLC4A8, SLC4A8-AS1, SLC50A1, SLC51A, SLC52A2, SLC52A3, SLC5A10, SLC5A2, SLC5A3, SLC5A6, SLC5A9, SLC60A1, SLC60A2, SLC60A2-DT, SLC61A1, SLC66A1, SLC66A1LP, SLC66A2, SLC66A2P2, SLC66A3, SLC67A1, SLC68A1, SLC6A12,
SLC6A15, SLC6A16, SLC6A17, SLC6A4, SLC6A6, SLC6A8, SLC6A9, SLC71A1, SLC71A2, SLC71A3P, SLC75A1, SLC7A1, SLC7A10, SLC7A11, SLC7A2-IT1, SLC7A3, SLC7A5, SLC7A5P1, SLC7A6, SLC7A6OS, SLC7A7, SLC7A8, SLC8A1, SLC8B1, SLC9A1,
SLC9A3-OT1, SLC9A4, SLC9A5, SLC9A6, SLC9A7, SLC9A7P1, SLC9A8, SLC9A9, SLC9B1, SLC9B2, SLC9C1, SLC9D1, SLCO2B1, SLCO3A1, SLCO4A1, SLCO4A1-AS1, SLCO5A1, SLCO5A1-AS1, SLF1, SLF2, SLFN11, SLFN12, SLFN12L, SLFN13, SLFN5,
SLFNL1, SLIRP, SLIT1, SLIT2, SLIT3, SLITRK3, SLITRK6, SLK, SLMAP, SLPI, SLTM, SLU7, SLX4, SLX4IP, SLX9, SMAD1, SMAD2, SMAD3, SMAD3-AS1, SMAD4, SMAD5, SMAD6, SMAD7, SMAD9, SMAGP,
SMAP1, SMAP2, SMARCA2, SMARCA4, SMARCA5, SMARCAD1, SMARCAD1-DT, SMARCC1, SMARCC2, SMARCD1, SMARCD2, SMARCD3, SMARCE1, SMC1A, SMC2, SMC3, SMC4, SMC5, SMC6, SMCHD1, SMCO2, SMCO4, SMCP, SMDT1, SMG1P1,
SMG1P3, SMG1P5, SMG5, SMG6, SMG7, SMG7-AS1, SMG8, SMG9, SMIM10, SMIM10L2A, SMIM12, SMIM13, SMIM14, SMIM14-DT, SMIM15, SMIM19, SMIM2-AS1, SMIM20, SMIM26, SMIM29, SMIM29-AS1, SMIM30, SMIM35, SMIM36, SMIM45,
SMIM5, SMIM7, SMKR1, SMN2, SMNDC1, SMOC1, SMPD1, SMPD2, SMPD3, SMPD4, SMPD4BP, SMPDL3A, SMPDL3B, SMS, SMTN, SMTNL2, SMU1, SMURF1, SMURF2, SMYD3, SMYD4, SMYD5, SNAI1, SNAI2, SNAI3,
SNAI3-AS1, SNAP23, SNAP25, SNAP25-AS1, SNAP29, SNAP47, SNAP91, SNAPC1, SNAPC2, SNAPC4, SNAPC5, SNAPIN, SNCA, SNCAIP-AS3, SNCG, SND1, SNED1, SNF8, SNHG1, SNHG11, SNHG12, SNHG15, SNHG16, SNHG17, SNHG19,
SNHG20, SNHG25, SNHG26, SNHG28, SNHG29, SNHG3, SNHG31, SNHG32, SNHG33, SNHG4, SNHG5, SNHG7, SNHG8, SNIP1, SNORA13, SNORA14B, SNORA16A, SNORA17A, SNORA17B, SNORA21, SNORA24, SNORA26, SNORA33, SNORA37, SNORA48
